Organism: Caenorhabditis elegans
Source: WormEnrichr library GO Biological Process AutoRIF
Set type: genes linked to the term through PubMed papers that mention both

Genes (82):
- acer-1 (Acetyl-CoA hydrolase)
- air-2 (Aurora/IPL1-related protein kinase 2)
- akir-1 (Akirin)
- brc-1 (Breast cancer type 1 susceptibility protein homolog;RING-type E3 ubiquitin transferase BRCA1)
- brc-2 (DNA repair protein brc-2)
- brd-1 (BRCA1-associated RING domain protein 1)
- bub-1 (Mitotic checkpoint serine/threonine-protein kinase bub-1)
- cdc-48.1 (Transitional endoplasmic reticulum ATPase homolog 1)
- cdc-48.2 (Transitional endoplasmic reticulum ATPase homolog 2)
- ced-3 (Cell death protein 3 subunit p17)
- cku-70 (Ku domain-containing protein)
- cku-80 (ATP-dependent DNA helicase II subunit 2;Ku C-terminal domain-containing protein;Ku_PK_bind domain-containing protein)
- cosa-1 (Cyclin N-terminal domain-containing protein)
- cpar-1 (Histone H3-like centromeric protein cpar-1)
- cra-1 (N-terminal acetyltransferase B complex subunit NAA25 homolog)
- dsb-1 (Double-Strand Break factor)
- dsb-2 (Double-Strand Break factor)
- ergo-1 (Piwi domain-containing protein;Piwi-like protein ergo-1)
- eri-7 (Enhanced RNAI (RNA interference))
- gei-17 (E3 SUMO-protein ligase gei-17)
- gsp-1 (Serine/threonine-protein phosphatase PP1-alpha)
- hcp-3 (Histone H3-like centromeric protein hcp-3)
- him-10 (Kinetochore protein Nuf2 homolog)
- him-14 (MutS protein homolog him-14)
- him-18 (SAP domain-containing protein)
- him-3 (HORMA domain-containing protein)
- him-6 (RecQ-like DNA helicase blm-1)
- him-8 (C2H2-type domain-containing protein)
- htp-1 (HORMA domain-containing protein)
- htp-3 (HORMA domain-containing protein)
- hus-1 (Checkpoint protein)
- ife-2 (Eukaryotic translation initiation factor 4E-2)
- klp-15 (Kinesin motor domain-containing protein)
- klp-16 (Kinesin motor domain-containing protein)
- klp-18 (Kinesin motor domain-containing protein)
- klp-19 (Kinesin-like protein klp-19)
- lig-4 (DNA ligase IV)
- lin-1 (ETS domain-containing protein)
- lin-12 (lin-12/Notch intracellular domain)
- lin-14 (Protein lin-14)
- lin-22 (Helix-loop-helix protein lin-22)
- lin-26 (Transcription factor lin-26)
- lin-28 (Protein lin-28)
- lin-29 (C2H2-type domain-containing protein;Zinc finger transcription factor lin-29)
- lin-5 (Spindle apparatus protein lin-5)
- lin-8 (Protein lin-8)
- lin-9 (Protein lin-9)
- mix-1 (Mitotic chromosome and X-chromosome-associated protein mix-1)
- msh-5 (MutS protein homolog 5)
- polh-1 (DNA polymerase eta)
- pph-4.1 (Serine/threonine-protein phosphatase 4 catalytic subunit 1)
- prom-1 (FBXO47 ARM repeats region domain-containing protein)
- rad-51 (DNA repair protein RAD51 homolog)
- rec-8 (Meiotic recombination protein rec-8)
- scc-3 (Cohesin subunit scc-3)
- sep-1 (Separin homolog sep-1)
- sgo-1 (Shugoshin)
- slx-1 (Structure-specific endonuclease subunit SLX1 homolog)
- smc-3 (Structural maintenance of chromosomes protein 3)
- smc-4 (Structural maintenance of chromosomes protein 4)
- smc-5 (Structural maintenance of chromosomes protein 5)
- smo-1 (Small ubiquitin-related modifier)
- spd-1 (Protein regulator of cytokinesis 1)
- spo-11 (DNA topoisomerase (ATP-hydrolyzing);Meiotic recombination protein spo-11)
- sun-1 (Sun domain-containing protein 1)
- syp-1 (uncharacterized protein)
- syp-2 (Biogenesis of lysosome-related organelles complex 1 subunit 1)
- syp-3 (Synaptonemal complex protein 3)
- syp-4 (Synaptonemal complex protein 4)
- unc-54 (Myosin-4)
- unc-59 (Septin)
- unc-75 (RRM domain-containing protein)
- unc-83 (KASH domain-containing protein;Nuclear migration protein unc-83)
- unc-84 (Nuclear migration and anchoring protein unc-84)
- unc-85 (putative histone chaperone asf-1)
- unc-86 (Transcription factor unc-86)
- xnd-1 (X chromosome NonDisjunction factor)
- xpf-1 (DNA repair endonuclease XPF)
- zen-4 (Kinesin-like protein)
- zhp-3 (Zip homologous protein 3)
- zim-1 (C2H2-type domain-containing protein)
- zip-3 (Transcription factor zip-3)

Set: homologous chromosome segregation (GO:0045143)
